Relations of Homo sapiens CPLX3 in curated interaction databases, through Pathway Commons

CPLX3 interacts with ACP3 (IntAct/BioGRID) [PMID 28514442, 33961781]; ARL8B (IntAct/BioGRID) [PMID 28514442, 33961781]; ATE1 (BioGRID) [PMID 33961781]; CALHM4 (BioGRID) [PMID 33961781]; CAPN12 (BioGRID) [PMID 33961781]; CIAO1 (IntAct/BioGRID) [PMID 28514442, 33961781]; COL20A1 (BioGRID) [PMID 33961781]; DSG4 (IntAct/BioGRID) [PMID 28514442, 33961781]; DUSP14 (IntAct/BioGRID) [PMID 28514442, 33961781]; FHL2 (IntAct/BioGRID) [PMID 28514442, 33961781]; GNB2 (IntAct/BioGRID) [PMID 28514442]; HEPHL1 (IntAct/BioGRID) [PMID 28514442, 33961781]; KLHL24 (BioGRID) [PMID 33961781]; LRRC15 (IntAct/BioGRID) [PMID 28514442, 33961781]; LRRK1 (BioGRID) [PMID 29513927]; LYG2 (IntAct/BioGRID) [PMID 28514442, 33961781]; OTUB2 (IntAct/BioGRID) [PMID 28514442]; PADI3 (BioGRID) [PMID 33961781]; PKP1 (BioGRID) [PMID 33961781]; PKP3 (IntAct/BioGRID) [PMID 28514442, 33961781]; SELENBP1 (IntAct/BioGRID) [PMID 28514442]; SERPINB5 (IntAct/BioGRID) [PMID 28514442, 33961781]; SIRT5 (IntAct/BioGRID) [PMID 28514442, 33961781]; TRIM29 (IntAct/BioGRID) [PMID 28514442, 33961781]; VSIG8 (IntAct/BioGRID) [PMID 28514442, 33961781].
CPLX3 is in a complex with CPLX1 (CORUM) [PMID 15911881]; CPLX4 (CORUM) [PMID 15911881]; SNAP25 (CORUM) [PMID 15911881]; STX1A (CORUM) [PMID 15911881]; STX3 (CORUM) [PMID 15911881]; VAMP2 (CORUM) [PMID 15911881].